Gene list: ncx
Species: Homo sapiens
Database: Harmonizome dataset GeneRIF Biological Term Annotations
Set type: biological term
Association: gene-biological term associations from literature-supported statements describing functions of genes
Measurement: association by literature curation

Genes (14):
ATP2A2, EDNRA, MAPK1, MAPK3, PPP3CB, PRKCA, SLC24A4, SLC8A1, SLC8A2, SLC8A3, STIM1, TLX2, TRPC3, VEGFA
